Organism: Homo sapiens
Source: Harmonizome dataset DisGeNET Gene-Disease Associations
Set type: disease
Association: gene-disease associations curated from genetic association studies
Measurement: genetic association by data aggregation from genome-wide association and other genetic association studies

Genes (158):
GSK3B, AKT1, CD68, CDK4, CAVIN2, MDM2, PROM1, PIWIL2, MTAP, ASPSCR1, MINDY4, MST1, DHCR24, VEGFA, PDGFRB, LAG3, CLEC11A, HBEGF, PPP1R2C, HRAS, RASSF1, ANPEP, ERBB2, S100A1, EGFR,
SERPINE1, SSX2B, MMP8, ABCB1, IGF2, FGFR1, KRAS, ATF1, ABCC1, COL11A2, MMP9, MSH2, CD44, SIRT1, TNF, HIF1A, CD274, TSG101, MLH1, PRIMA1, CCNB3, SELE, PRKDC, ANTXR2, F3,
NRAS, CD109, MDM4, AQP1, CD63, BRCA2, ITGB3, LMNA, FOXO1, SSX2, CASP9, ALB, VIM, KDR, THBD, CLOCK, FSD1L, IRF8, STK3, CTNNB1, AZGP1, IGF1, MGMT, XIAP, NTRK1,
SELP, ESRRB, CDKN2A, ATR, PARP1, FSD1, EPHB4, SPP1, UQCRH, MS4A1, MAD2L1, NR4A3, MXI1, CYP3A4, STAT3, PTPRC, MET, RAF1, PLIN1, AHR, FUS, PPP2R5E, EPAS1, ZNF654, POU5F1,
TGFB1, ANXA5, BCL2, S100A4, S100B, BCOR, CD6, BRCA1, VIP, CIC, CA9, CSPG4, ANKRD36B, TACC3, SSX1, KLLN, KIT, EWSR1, CRP, TP53, PDGFRA, PCLAF, NME1, STS, SS18,
PVR, ALK, SYT1, VGLL3, PTEN, IGF1R, CREB3L2, SERPINA5, CREB3L1, MAP2K7, MSH3, CCL2, TBC1D9, MUC4, SIRT2, FOXP3, ADAM17, TFE3, PAX3, PECAM1, MITF, EIF2AK4, PTPA, MMP1, SMUG1,
KRT20, FGFR4, TNFSF10, MAPK8IP2, CX3CL1, CASP3, CSF2, VEGFC

Gene set: Childhood Soft Tissue Sarcoma
Link: https://www.disgenet.org/browser/0/1/0/C0220645
